Organism: Mus musculus
Source: Alliance of Genome Resources disease annotations
Evidence codes: IEA electronic annotation

Associated genes (1):
- Rab34 (RAB34, member RAS oncogene family): implicated via orthology, IEA based on RAB34 (Hsa)

Disease: orofaciodigital syndrome XX
An orofaciodigital syndrome that is characterized by bilateral oral clefting, polydactyly/syndactyly, cerebral malformations, cardiac defects, anorectal anomalies, and shortening of the long bones that has material basis in homozygous or compound heterozygous mutation in the RAB34 gene on chromosome 17q11.
Identifier: DOID:0060962
Synonyms: OFD20; OROFACIODIGITAL SYNDROME 20
Parent terms: is a autosomal recessive disease; is a orofaciodigital syndrome
